Organism: Homo sapiens
Source: ChEA3 tissue library, endocrine glands
Content: genes co-expressed with the factor in samples of this tissue

Co-expressed genes (300):
KB-67B5.12, RP11-98H4.1, RP11-277E18.2, AC092066.6, RP11-286H14.4, PPP1R1AP1, AC010646.3, RHOQP3, HMGB3P24, HERC2P10, RP11-74M13.5, AC021106.1, TRIM60P17, AC005154.8, FAR1P1, XRCC6P3, RP11-441M10.1, CTD-2535L24.2, SKA2P1, RP1-317E23.6, CROCCP4, RAB1C, GTF2IP9, EEF1DP2, SP5,
SLC9C2, RP11-1217F2.9, RP1-136J15.5, CRB2, RP11-420K14.1, HTATSF1P2, FAM187B2P, RP11-136C24.3, CHST8, CASP12, ABC13-47656900H15.1, RP11-345J4.3, RP11-618P17.4, RP13-39P12.2, RP13-582O9.6, CIMIP6, RP1-179P9.3, TAGLN2P1, PCDHB10, RP11-536C10.12, RP5-877J2.1, C10orf62, RP1-152L7.8, FANCD2OS, PPP1R26P1,
RP11-565P22.6, PROK1, RP11-1021N1.1, KCNJ1, CSNK2A3, AC037459.4, RP11-51L5.7, RPL21P12, POM121L14P, ADORA3, SLC22A23, PIK3R5, GDF7, ABCD2, JAK3, HINT3, AC025750.7, MTND5P2, FBXL14, LCNL1, F8A2, HS3ST4, AC127070.1, AC007229.3, PLET1,
RTP4, METTL15P1, LRRC24, CRPPA, HCRTR1, SMURF2, PCDHA6, TMEM45B, CTD-2207O23.12, RP11-83J16.1, HOXB4, RPL3, TBX21, ACVR1C, CTC-326K19.6, LURAP1, PIGY, DIXDC1, HPSE2, NRTN, ACOT4, TLE1P1, ADCY3, CTD-2319I12.10, CCL27,
CTD-2554C21.1, TEX22, CTD-2207O23.3, GNPTAB, AC019097.7, RP11-514O12.4, AQP9, AK8, FAM167B, HS3ST2, ZNF133, ATP2B3, C3AR1, FHL5, ADPRH, PGA5, RP11-425L10.1, PCDHGC4, CTD-2349B8.1, RP11-347C12.3, RP11-20I23.1, HES7, SIAE, ATP8B4, LRFN5,
FTH1P11, SCUBE2, SLCO4C1, TPPP2, ARMC12, NEK8, ODAPH, WAS, FSD2, C2orf42, MYL12AP1, MMP23B, WI2-89927D4.1, FCGR2A, REDIC1, GNA12, SYNGAP1, B3GALT4, RP11-872D17.8, MTCO1P42, GARIN5A, PCDHGB5, ZNF837, ZNF75A, CTC1,
ITGB1P1, DPP9, RP11-864N7.2, EFCAB10, YIPF6, SETP5, POC1A, FASTKD4, RGS7BP, GTF2IRD2P1, C19orf44, RPSAP6, MERTK, TCAM1P, ZGPAT, SAP30L, KLF15, PCDHB14, HPS6, EEF1A1P5, AL021546.6, CH507-9B2.9, HEATR5A, GCSHP3, RP11-266L9.6,
XKR7, SHC3, PABPC5, RSL1D1, RABGGTB, UST, TMC5, GLP2R, AC023283.1, CHRD, RP11-162P23.2, RNF43, SNHG32, CDC5L, SCAND3, SLC2A3P1, DENND2D, ABCG1, ZNF638, SEMA4D, ADAM33, NCK2, UBAP2L, B4GALT6, DKC1,
ZNF48, KREMEN1, AICDA, USP19, IL17RA, CAAP1, SOX18, CDH23, ZNF81, RP11-196G11.1, DSC3, TDRD6, GOLGA6L17P, VNN1, USP30, TRERF1, MIEF1, EFCAB7, MOSMO, CH17-385C13.2, LDAF1, NPM1P14, DCAF1, JAM3, PML,
E2F8, RP11-756P10.3, HTR3B, RTN4RL1, ST6GALNAC5, AGAP7P, CDS2, PODN, ABCB8, KDM8, CDKN2C, RHBDL1, NEMP2, RTN2, TMEM170B, NUP62CL, CYB561D1, RARB, UBAP2, SLITRK6, TEC, AC109486.1, BCORL1, PLD4, ATP5MK,
ARHGEF40, LLGL1, STXBP1, COX7C, CIDEC, TAF1D, LRRC4, TMEM87B, DMRT2, EOLA2, CCAR1, SAMD14, NAF1, CLOCK, NDUFS7, CDC37L1, MRC1, C2orf76, SLC38A12, DDI2, TEAD2, ACVR2B, TBC1D16, U91328.2, PCDHA11,
ITGAM, UNC93B1, ZMYM2, GRIA2, PHYHIPL, YIPF4, TMEM176A, SPPL2B, COLGALT2, FAM151B, PDGFRA, GNL3, AC007256.5, RORB, EMILIN1, RASSF2, CH507-42P11.1, RAG1, PRPH2, EIF4A2, PHETA2, MRPS12, CAMKK2, NOP53, MSH5-SAPCD1

Transcription factor: EN2 (engrailed homeobox 2)
